Set: carcinosarcoma
Species: Homo sapiens
Database: Harmonizome dataset DISEASES Text-mining Gene-Disease Association Evidence Scores
Description: A mixed cell type cancer that has_material_basis_in carcinomatous (epithelial tissue) and sarcomatous (connective tissue) components. (Human Disease Ontology, DOID_4236)
Set type: disease
Association: gene-disease associations from automated text-mining of biomedical literature
Measurement: association by text-mining

Genes (169):
TP53, MB, KRT7, SYP, ERBB2, ABRAXAS1, PPP2R1A, PTHLH, NRAS, PGR, MYOG, ESR1, KRAS, HRAS, CALD1, ENO2, ARID1A, CGRRF1, TXNDC17, CTPS2, CAPN6, B3GAT1, BAZ1A, PIK3CA, CTNNB1,
AFP, PTEN, CD34, ACP3, SS18, KRT20, CALB2, WT1, MIP, CDH1, BCAT2, CHGA, SERPINA6, MON1A, MUC20, MYOD1, PPP2R5C, EGFR, CD68, MIRLET7B, GFAP, RNASEH2A, NCAM1, KRT18, DES,
BCAT1, CTDSP2, CDKN2A, KRT14, CSHL1, MUC6, BRCA1, MLH1, DHFR, PAX8, CTPS1, MKI67, BEST2, NKX2-1, ZEB2, PTH, SPOP, MLANA, PCNA, HBA1, SMUG1, CES2, HBA2, KRT5, SHPK,
KIT, HMGA1, PAPSS1, ALPP, ALPG, ALPL, MSH6, MDM2, SLC25A19, TRPC5, MIB1, DMRTA1, ZNF135, PDGFRB, CCND1, ZEB1, CCK, AR, TWIST2, MSH2, ESR2, THBS4, KRT8, SLC22A2, DKKL1,
SEBOX, NMB, ARID1B, GLS, LIN28B, UPRT, CTSE, TNF, VEGFA, TLE1, CAT, CD99, KLK3, EPM2A, DYNC1I2, ALB, ALK, AOX1, MUC1, POLK, ACR, XRCC2, INTS11, PDGFRA, CTSH,
SLC67A1, MUC5B, RAD51C, ADAR, F2R, CYS1, GNRH1, TG, LOXL2, SNAI2, TERT, CDH2, MAGEC1, DECR1, SNAI1, MATN3, CD151, UBA52, BARD1, MUC2, BRCA2, MET, CSN1S1, ERBB4, FGFR2,
NHS, WIPF2, MUC4, MAF, HNF1B, DICER1, PTGS2, CYP2C19, SP1, BMP2, IVL, CYP2E1, CYP2D7, F8, CYP2D6, AMH, EWSR1, CDKN1A, CDKN1B
